# positive regulation of conidiophore development

Organism: Aspergillus nidulans FGSC A4
Source: Gene Ontology annotations
Aspect: biological process
Evidence codes: IMP mutant phenotype

Any process that activates or increases the frequency, rate or extent of conidiophore development, a process that leads to the formation of a conidiophore. The conidiophore is a specialized hypha that extends aerially from the growth substrate and bears conidia, or asexual spores.

Genes annotated directly (2):
- ANIA_08741 (protein mtfA): acts upstream of or within, IMP PMID:24066102
- stuA (regulator stuA): acts upstream of or within, IMP PMID:1516832

Identifier: GO:0070795
Parent terms: is a regulation of conidiophore development; is a positive regulation of spore-bearing organ development
Regulates: positively regulates conidiophore development
